Gene list: DNA replication checkpoint (GO:0000076)
Species: Caenorhabditis elegans
Database: WormEnrichr library GO Biological Process AutoRIF Predicted zscore
Set type: genes predicted for the term from their co-expression with genes already linked to it

Genes (200):
aap-1, ani-1, ani-2, apc-1, aspm-1, athp-1, athp-2, B0001.2, bath-1, bath-11, bath-12, bath-14, bath-19, bath-2, bath-21, bath-34, bath-7, bltp-2, bmk-1, brf-1, btf-1, C08F8.3, C09D4.4, C13G5.2, C16A11.4,
C16C8.12, C16C8.16, C18H2.2, C27F2.7, C28A5.1, C30G12.6, C49F5.6, C50B6.3, C50F2.2, cec-6, cep-1, citk-2, cku-70, clk-2, coh-3, coh-4, ctf-4, cyk-4, D1044.6, dcr-1, ddx-19, dna-2, dnsn-1, dog-1, dom-3,
drh-3, drp-1, drsh-1, dsb-2, dscc-1, duo-1, duo-3, egc-2, ego-1, eri-1, exo-1, F25G6.9, F26G1.1, F46B6.5, F52C6.3, F54D10.4, F55A11.4, F56D2.2, F57C9.4, fan-1, fbxa-198, fbxa-206, fcd-2, gld-3, gldr-2,
glh-3, glp-1, gon-4, H04D03.2, har-2, hcp-1, hcp-2, hcp-4, herd-1, heri-1, him-1, him-17, hira-1, hpo-40, hrpk-2, hsr-9, htp-3, icp-1, ints-2, ints-4, ints-7, isw-1, K05C4.4, K06B9.4, K11H3.4,
K11H3.8, K12D12.5, klp-19, lex-1, lotr-1, M116.5, mbtr-1, mcm-10, mes-4, met-2, mip-1, mip-2, mre-11, msh-2, msh-5, msh-6, mtr-4, mus-101, mut-7, nefr-1, nfi-1, nmy-2, nop-1, nos-1, npp-10,
npp-14, npp-15, npp-21, npp-6, nrde-1, orc-1, orc-4, parg-1, pash-1, pid-5, pig-1, pigg-1, plk-1, pold-1, pole-1, polq-1, R06C7.2, R119.1, R11D1.1, rad-50, rad-51, rad-54.L, rcor-1, rga-3, rmh-1,
rod-1, rpap-2, rrf-3, rsa-2, rtel-1, scc-1, secs-1, sep-1, set-24, set-5, sin-3, slfl-3, smc-4, smc-5, smc-6, smgl-2, snpc-4, spd-2, spd-5, sumv-1, sun-1, T07C4.3, T16G12.6, T24D1.2, T26A5.2,
tbcd-1, tftc-3, tim-1, tpp-2, ubr-5, W09D6.1, wago-1, wee-1.3, wrn-1, xpf-1, Y110A7A.9, Y119C1A.1, Y37H2A.18, Y53C10A.1, Y57A10A.1, Y57A10A.4, Y57A10A.5, Y57A10A.7, ythc-2, zen-4, zim-3, ztf-1, ztf-20, ztf-8, zyg-9
